# regulation of glucose metabolic process (GO:0010906)

Organism: Rattus norvegicus
Source: miEAA, GO Annotations indirect mature

microRNAs (7):
rno-miR-138-5p, rno-miR-140-5p, rno-miR-200a-3p, rno-miR-34a-5p, rno-miR-375-3p, rno-miR-93-5p, rno-miR-9a-5p
